Transcription factor: ZNF134 (zinc finger protein 134)
Species: Homo sapiens
Database: ChEA3 tissue library, ovary
Content: genes co-expressed with the factor in samples of this tissue

Co-expressed genes (300):
SALL4P7, IGHV1OR15-2, VN1R83P, KDM1B, DIRC1, RP11-950K24.2, RP11-423F24.3, OR1P1, BTF3L4P1, OR2BH1P, RP11-1060J15.5, RP11-71H17.1, RP5-1065J22.4, CARS1P1, HMGB3P12, VHLL, PSMC1P13, IQCB2P, RP11-209A2.1, CTD-2522B17.8, MTHFD2P4, OR6F1, RPL21P18, RPL21P123, IDI2,
RPL21P40, AC006028.11, WBP11P1, ITIH6, AC068657.2, RP11-113K21.3, RP11-41L14.1, RPS15AP11, KRT18P33, REXO1L4P, RP11-433P17.1, RPL7L1P9, NOL8P1, FGFR3P1, ADAM20P2, SLC22A16, HNRNPA1P22, OR1X5P, B3GALNT1P1, RP11-458I7.1, TPT1P4, TARDBPP1, RP11-90P5.1, OR7E161P, YBX1P8,
OR6S1, CH17-8C20.5, KLK3, MTCO2P23, CICP22, AC073135.4, MTND1P14, RP11-466G12.3, CIMIP7, CTD-2008P7.6, TMEM200C, RPL23AP2, RP11-651J20.1, EBAG9, METTL8P1, TMEM179, GARIN3, KLHL34, RP11-713H12.2, CEP295NL, ARIH2P1, DUXAP7, C17orf78, RP11-524L6.4, MPHOSPH10,
LHFPL1, CLPS, YWHAEP5, RP11-329J18.4, AC005077.8, RP5-966M1.4, PRELID3BP6, RPS7P8, RP11-460N20.7, SLC22A11, PSMD12P1, CCDC27, CYP27C1, FCRLB, SHMT1P1, KLHL11, ZDHHC4P1, RP11-444J21.2, MTHFD1L, ZNF322P1, AC019097.7, RP11-486A14.1, USP32P3, MAGEE1, MTND4P23,
LILRP1, RP11-3D23.1, ANKHD1-EIF4EBP3, OACYLP, GRM1, CTC-448F2.6, PELI3, SPDYE12, RPL7P40, RP11-680E19.1, RP3-355L5.3, ZNF584, RP11-451G4.2, RP11-32B5.2, MICD, BHLHE22, CEACAMP4, OR13A1, RP4-734P14.4, CDNF, FRG2KP, VDAC1P4, RP11-602M11.4, SRGAP2D, OR2A3P,
CCNJP1, NUCLEOLINP2, RP11-48L13.1, RP11-1110J8.1, CTC-344H19.6, RP11-540B6.2, RP11-93H10.1, RP11-162A12.3, CD46P1, HNRNPA1P3, ZFP28, FREM3, ASS1P10, WIZP1, GLULP5, RP11-402P6.15, RP11-344P13.3, PSMC1P7, ZNF57, OR11I1P, SNX18P1Y, PRAMEF32P, BPIFB9P, LEFTY2, SIGLEC6,
RP11-574M7.1, TGIF1P1, ZNF202, NANOGP5, RPL23AP66, DNAJB7, FUT5, BIN2P1, HSPD1P5, SPATA31F1, VPS35P1, ADAM3B, MAGEB6, RPS2P45, FANCC, RP11-335E14.1, FAM217A, AC004076.7, SLC5A11, RP11-33O4.2, RP11-700P18.2, MTCO1P46, RPL14P5, REXO1L3P, RPS12P27,
PRR13P3, SLC6A6P1, HMGB1P23, RP11-615I2.3, RP11-473P24.2, NAPB, AQP4, ASIC3, AC069542.1, CCDC158, RPS2P4, RP11-434H6.2, CUL1P1, RBMXL2, RSU1P2, HMGN2P28, CTD-2060C23.1, HTR1DP1, ATG16L1, GAPDHP52, AC003080.4, FKBP1B, KRT18P41, RP11-294O2.1, RP11-511I11.2,
RP5-882O7.4, GAPDHP2, HNF1B, RP11-281O15.7, MEI4, GRPR, RPL21P41, GOLGA8Q, VPS26C, RP11-562I5.1, GYG1P1, PRSS37, SNX18P2, FAM86JP, GS1-388B5.1, PRELID1P3, LYRM9, CTD-2331H12.5, TRBV7-7, AC098614.2, RP11-420K10.1, RP11-162O14.1, RP11-162O14.2, RPRD1B, REXO1L10P,
RP11-501C14.7, NPM1P11, KRT18P62, CAP1P2, C8orf44-SGK3, TMCC1P1, MAGEA5P, USP6, BOD1L2, PPP2R5E, H1-12P, MS4A15, KB-1562D12.3, XXBAC-B33L19.15, BMP2KL, RP11-286H14.4, PITPNA, ASB9, PHB1P4, GRIK2, RP11-428P16.2, ACTG1P17, CTD-2544L4.1, RP4-756H11.5, TSPYL6,
KRT24, SLC38A7, HNRNPA1P5, FTH1P3, SPIC, NCBP1, RP3-347M6.1, LAMTOR3P2, DHRS12, CTD-2302E22.1, OR1S1, GRM6, GSTCD, CICP4, BOLA2P1, OR13I1P, FEM1AP2, MTCYBP22, RP11-207F8.1, RP11-584P21.4, SNX30, RP11-809H16.3, OR5H8, CTD-3222D19.2, SUMO2P6,
CTD-2375G15.1, KLRC4, CTD-2138O14.1, SLU7, FAM221B, RP11-618P17.4, ZNF417, KB-67B5.12, ZNF101P2, AC003989.4, GGACT, RP11-244E17.1, CROT, CFAP161, RP11-497H16.8, ZCCHC18, TIMM21, YES1P1, CXCR6, PARP4P1, RP11-27I1.6, ART4, PDZD9, CSNK1G1, CTD-3105H18.16
